Organism: Homo sapiens
Source: Enrichr library Rare Diseases GeneRIF Gene Lists
Set type: genes associated with a disease
Resource: https://www.ncbi.nlm.nih.gov/gene/about-generif

Genes (9):
COL12A1, COL6A1, COL6A2, COL6A3, COL6A5, COL6A6, FN1, LMNA, VWF

Gene set: Bethlem myopathy
